GO term: tongue morphogenesis
Species: Macaca mulatta
Database: Gene Ontology annotations
Description: The process in which the anatomical structures of the tongue are generated and organized. The tongue is the movable, muscular organ on the floor of the mouth of most vertebrates, in man other mammals is the principal organ of taste, aids in the prehension of food, in swallowing, and in modifying the voice as in speech.
Identifier: GO:0043587
Synonyms: lingua morphogenesis
Parent terms: is a sensory organ morphogenesis; part of tongue development
Child terms with annotated genes: fungiform papilla morphogenesis (3)
Aspect: biological process
Evidence codes: IEA electronic annotation

Genes annotated directly (3):
- INTU (inturned planar cell polarity protein): involved in, IEA
- CYP26B1 (cytochrome P450 family 26 subfamily B member 1): involved in, IEA
- WDPCP (WD repeat containing planar cell polarity effector): involved in, IEA

Further genes annotated to more specific terms (3):
- HDAC1 (histone deacetylase 1)
- SIX1 (SIX homeobox 1)
- SIX4 (SIX homeobox 4)
